GO term: intracellular protein transmembrane transport
Species: Caenorhabditis elegans
Database: Gene Ontology annotations
Description: The directed movement of proteins in a cell, from one side of a membrane to another by means of some agent such as a transporter or pore.
Identifier: GO:0065002
Synonyms: intracellular membrane translocation of a protein; intracellular protein membrane transport; intracellular protein transport across a membrane
Parent terms: is a intracellular protein transport; is a protein transmembrane transport
Child terms with annotated genes: SRP-dependent cotranslational protein targeting to membrane, translocation (6); protein import into peroxisome matrix, translocation (1); post-translational protein targeting to membrane, translocation (4); protein transmembrane import into intracellular organelle (29)
Aspect: biological process
Evidence codes: IBA biological aspect of ancestor; IMP mutant phenotype

Genes annotated directly (2):
- ccd-5 (C2 domain-containing protein): involved in, IBA
- snap-29 (Soluble NSF attachment protein 29): involved in, IMP PMID:21545795

Further genes annotated to more specific terms (37):
prx-1 romo-1 prx-6 tomm-7 sec-62 prx-2 tomm-20 dnj-21 F25G6.8 C32D5.11 sec-61.B F32B4.2 F45G2.8 tomm-22 F21D5.7 prx-10 haf-1 prx-14 tomm-70 F56B3.11 F25G6.9 prx-13 prx-5 timm-17B.2 tram-1
tin-44 sec-61.G sec-61.A timm-17B.1 lonp-2 prx-12 Y94A7B.11 scpl-4 C34C12.8 tomm-40 F53A3.7 timm-23
